# MET activates RAS signaling

Organism: Homo sapiens
Source: miEAA, miRPathDB Reactome mature

microRNAs (15):
hsa-miR-139-5p, hsa-miR-143-3p, hsa-miR-199a-3p, hsa-miR-200a-3p, hsa-miR-200b-3p, hsa-miR-200c-3p, hsa-miR-206, hsa-miR-27a-3p, hsa-miR-27b-3p, hsa-miR-365a-3p, hsa-miR-429, hsa-miR-433-3p, hsa-miR-4632-3p, hsa-miR-543, hsa-miR-663a
